Gene list: rspo3
Organism: Homo sapiens
Source: Harmonizome dataset GeneRIF Biological Term Annotations
Set type: biological term
Association: gene-biological term associations from literature-supported statements describing functions of genes
Measurement: association by literature curation
R-spondin 3. This gene belongs to the R-spondin family. The encoded protein plays a role in the regulation of Wnt (wingless-type MMTV integration site family)/beta-catenin and Wnt/planar cell polarity (PCP) signaling pathways, which are involved in development, cell growth and disease pathogenesis. Genome-wide association studies suggest a correlation of this gene with bone mineral density and risk of fracture. This gene may be involved in tumor development. [provided by RefSeq, Jul 2013] (NCBI Entrez Gene Database, 84870)

Genes (2):
- RSPO2 (R-spondin 2)
- RSPO3 (R-spondin 3)
